# Cockayne syndrome

Organism: Homo sapiens
Source: DISEASES (Jensen lab), knowledge channel; confidence from 1 to 5

A syndrome that is characterized by an abnormally small head size (microcephaly), a failure to gain weight and grow at the expected rate (failure to thrive) leading to very short stature, and delayed development.

Genes annotated directly (2):
- ERCC8 (ERCC excision repair 8, CSA ubiquitin ligase complex subunit): confidence 5, MedlinePlus | confidence 4, UniProtKB-KW
- ERCC6 (ERCC excision repair 6, chromatin remodeling factor): confidence 5, MedlinePlus | confidence 4, UniProtKB-KW

Genes annotated directly: confidence 4, UniProtKB-KW (4):
ERCC2 ERCC3 ERCC4 ERCC5

Identifier: DOID:2962
Synonyms: Cockayne's syndrome; Dwarfism-Retinal Atrophy-Deafness Syndrome; Neill-Dingwall syndrome; Progeria Like Syndrome; Progeria-Like Syndromes; progeroid nanism
Parent terms: is a autosomal recessive disease; is a syndrome; is a Nervous System Heredodegenerative Disorders; is a Multiple Abnormalities; is a Dwarfism
